Relations of Homo sapiens GJA4 in MSigDB transcription factor motif sets, through Pathway Commons

GJA4 has its expression controlled by MYOD1; TCF3.